Ifit1
Mus musculus, miEAA, miRTarBase mature

microRNAs (3):
- mmu-miR-1953
- mmu-miR-873a-5p
- mmu-miR-3474
